# post-translational protein modification

Organism: Gallus gallus
Source: Gene Ontology annotations
Aspect: biological process
Further genes annotated only to more specific terms: 429
Evidence codes: IBA biological aspect of ancestor; IEA electronic annotation; ISS sequence or structural similarity

The process of covalently altering one or more amino acids in a protein after the protein has been completely translated and released from the ribosome.

Genes annotated directly (3):
- GOLGA7 (golgin A7): involved in, ISS; IEA
- JAK2 (Janus kinase 2): involved in, IEA; ISS
- STT3B (STT3B, catalytic subunit of the oligosaccharyltransferase complex): involved in, IBA; IEA

Genes annotated directly: involved in, IEA (18):
- METAP1D (methionyl aminopeptidase type 1D, mitochondrial)
- RHBDD1 (rhomboid domain containing 1)
- A0A3Q3AMM4
- CCNA2 (cyclin A2)
- ZDHHC9 (zinc finger DHHC-type containing 9)
- DCAF1 (DDB1 and CUL4 associated factor 1)
- TTL (tubulin tyrosine ligase)
- NAA50 (N(alpha)-acetyltransferase 50, NatE catalytic subunit)
- TPST1 (tyrosylprotein sulfotransferase 1)
- RPS6KA5 (ribosomal protein S6 kinase A5)
- BAZ1B (bromodomain adjacent to zinc finger domain 1B)
- SUMF1 (sulfatase modifying factor 1)
- HLCS (holocarboxylase synthetase)
- USP34 (ubiquitin specific peptidase 34)
- PKN3 (protein kinase N3)
- CDK2 (cyclin dependent kinase 2)
- MAP3K12 (mitogen-activated protein kinase kinase kinase 12)
- SIRT2 (sirtuin 2)

Identifier: GO:0043687
Synonyms: post-translational amino acid modification; post-translational modification; posttranslational amino acid modification; posttranslational modification; posttranslational protein modification; PTM
Parent terms: is a protein modification process
Child terms with annotated genes: protein poly-ADP-ribosylation (3); protein auto-ADP-ribosylation (10); protein modification by small protein conjugation or removal (423)
